# cfa-miR-8841

Organism: Canis lupus familiaris
Source: miRDB v6.0
Method: targets predicted by MirTarget, scored from 50 to 100; a score above 80 is most likely real

Predicted targets, score 80 to 90 (61):
ANKRD1, FAF1, STIM2, PLK2, TANC2, REV3L, FBXO40, CHSY1, MBNL1, SP4, WNK4, TPM4, POPDC1, NAP1L1, DGUOK, OTUD3, RESF1, VCAN, TXNDC16, PRKCE, ZNF800, ST8SIA4, KCNK2, H2BC11, BLTP2,
R3HDM1, YRDC, RIMKLA, ARPP21, CRLS1, JUNB, MAP4K5, DIPK1A, SLAIN2, NMRK1, SLC35D2, MYOCD, CCR6, NAT10, RREB1, DPH3, FSCN1, DUSP8, IER2, GRM5, OSMR, CDYL, S1PR2, GEM, LOC479185,
USP37, FAM204A, HIF1AN, DYNC1I1, PIGU, SELENOI, PAPOLB, MYMK, SPSB4, KRTAP27-1, PRRC2C

Predicted targets, score 90 to 100 (32):
ACTR5, BBX, CACNB2, CAMTA1, CDC123, CELSR2, DGKB, GABPB2, GPSM2, HERPUD2, ICE1, KCND2, LOC100856198, MBD5, MEF2C, PRRX1, RAB23, RABGAP1L, SESN1, SFMBT1, SGIP1, SRGAP3, SUSD6, TAF1, TAF4B,
TAGLN, TMPRSS13, TOMM34, UBE2Q1, USP7, ZBTB43, ZC3H18

Transcript models since retired from RefSeq, score 80 or more (201):
XM_003432485, XM_003433204, XM_003640275, XM_005615572, XM_005615636, XM_005617089, XM_005617139, XM_005617876, XM_005617877, XM_005618049, XM_005618050, XM_005618051, XM_005618052, XM_005618053, XM_005618057, XM_005618058, XM_005618099, XM_005618100, XM_005618102, XM_005618104, XM_005618105, XM_005618106, XM_005618107, XM_005618108, XM_005618124,
XM_005618648, XM_005618773, XM_005620197, XM_005620597, XM_005620894, XM_005621596, XM_005621916, XM_005622532, XM_005623403, XM_005623404, XM_005623441, XM_005624234, XM_005624236, XM_005624237, XM_005624238, XM_005624841, XM_005624930, XM_005624931, XM_005628388, XM_005629014, XM_005629163, XM_005629164, XM_005630391, XM_005631949, XM_005631951,
XM_005631952, XM_005631953, XM_005631954, XM_005631991, XM_005632216, XM_005632425, XM_005632426, XM_005632428, XM_005632429, XM_005632430, XM_005633380, XM_005633811, XM_005634515, XM_005634577, XM_005634579, XM_005634581, XM_005634582, XM_005634583, XM_005634584, XM_005634585, XM_005634586, XM_005635609, XM_005635610, XM_005636510, XM_005636996,
XM_005636998, XM_005638069, XM_005638070, XM_005638071, XM_005638136, XM_005638137, XM_005638175, XM_005638688, XM_005640013, XM_005640018, XM_005640879, XM_014106546, XM_014106808, XM_014106809, XM_014106910, XM_014107026, XM_014107672, XM_014107673, XM_014107674, XM_014109026, XM_014109231, XM_014109232, XM_014109233, XM_014109360, XM_014110162,
XM_014110231, XM_014110585, XM_014110586, XM_014110605, XM_014110606, XM_014110607, XM_014110608, XM_014110894, XM_014110895, XM_014110896, XM_014110897, XM_014110980, XM_014112132, XM_014112134, XM_014112144, XM_014112147, XM_014112149, XM_014112153, XM_014112155, XM_014112208, XM_014112238, XM_014112239, XM_014112475, XM_014112476, XM_014112648,
XM_014112716, XM_014113131, XM_014113132, XM_014113138, XM_014113304, XM_014113687, XM_014113688, XM_014113689, XM_014113690, XM_014113691, XM_014113692, XM_014113695, XM_014113698, XM_014113891, XM_014113893, XM_014113895, XM_014114647, XM_014114648, XM_014114649, XM_014115079, XM_014115101, XM_014115103, XM_014115104, XM_014115176, XM_014115502,
XM_014115886, XM_014115906, XM_014115927, XM_014115928, XM_014115929, XM_014116007, XM_014116358, XM_014116396, XM_014116839, XM_014117165, XM_014117767, XM_014117768, XM_014118177, XM_014118217, XM_014118218, XM_014118593, XM_014118665, XM_014118930, XM_014119515, XM_014119516, XM_014119517, XM_014119519, XM_014120132, XM_014120619, XM_014120778,
XM_014121499, XM_014121500, XM_014121507, XM_014121508, XM_014121521, XM_014122000, XM_014122001, XM_014122112, XM_014122653, XM_014122746, XM_014122747, XM_536660, XM_538484, XM_539936, XM_540977, XM_544207, XM_545643, XM_545800, XM_545884, XM_546000, XM_547248, XM_547874, XM_845104, XM_846278, XM_848443,
XM_861130
